# TG(14:1(9Z)/18:2(9Z,12Z)/18:4(6Z,9Z,12Z,15Z))

Organism: Homo sapiens
Source: Harmonizome dataset HMDB Metabolites of Enzymes
Set type: metabolite
Association: protein-metabolite associations by manual literature curation
Measurement: association by literature curation

Genes (34):
- PNPLA3 (patatin like domain 3, 1-acylglycerol-3-phosphate O-acyltransferase)
- MOGAT3 (monoacylglycerol O-acyltransferase 3)
- CD36 (CD36 molecule (CD36 blood group))
- MGLL (monoglyceride lipase)
- MTTP (microsomal triglyceride transfer protein)
- MOGAT2 (monoacylglycerol O-acyltransferase 2)
- P4HB (prolyl 4-hydroxylase subunit beta)
- LIPE (lipase E, hormone sensitive type)
- PNLIP (pancreatic lipase)
- DGAT2 (diacylglycerol O-acyltransferase 2)
- LIPF (lipase F, gastric type)
- LIPC (lipase C, hepatic type)
- CPT1B (carnitine palmitoyltransferase 1B)
- APOC3 (apolipoprotein C3)
- APOB (apolipoprotein B)
- APOE (apolipoprotein E)
- CES1 (carboxylesterase 1)
- PNPLA4 (patatin like domain 4, phospholipase and triacylglycerol lipase)
- DGAT1 (diacylglycerol O-acyltransferase 1)
- PLB1 (phospholipase B1)
- APOA1 (apolipoprotein A1)
- APOA4 (apolipoprotein A4)
- MOGAT1 (monoacylglycerol O-acyltransferase 1)
- LIPG (lipase G, endothelial type)
- CEL (carboxyl ester lipase)
- LPL (lipoprotein lipase)
- CPT1A (carnitine palmitoyltransferase 1A)
- CPT2 (carnitine palmitoyltransferase 2)
- APOA5 (apolipoprotein A5)
- SLC27A1 (solute carrier family 27 member 1)
- LIPA (lipase A, lysosomal acid type)
- PNLIPRP1 (pancreatic lipase related protein 1)
- CETP (cholesteryl ester transfer protein)
- PNLIPRP2 (pancreatic lipase related protein 2 (gene/pseudogene))

Link: http://www.hmdb.ca/metabolites/HMDB48086
